Gene set: PBP1
Species: Saccharomyces cerevisiae
Database: YeastEnrichr library PPI Hubs BioGRID 2018
Set type: interaction partners of the named gene

Genes (71):
- ASC1 (40S ribosomal protein RACK1 ASC1)
- BRE5 (Bre5p)
- CBC2 (nuclear cap-binding protein subunit CBC2)
- CBF5 (pseudouridine synthase CBF5)
- CLA4 (serine/threonine protein kinase CLA4)
- CPR6 (peptidylprolyl isomerase CPR6)
- CRM1 (exportin CRM1)
- DEF1 (DNA damage-responsive RNA polymerase-degradation factor DEF1)
- DHH1 (DExD/H-box ATP-dependent RNA helicase DHH1)
- DIG1 (Dig1p)
- DSN1 (MIND complex subunit DSN1)
- ESA1 (NuA4 histone acetyltransferase complex catalytic subunit ESA1)
- FIR1 (Fir1p)
- GIS2 (mRNA-binding translational activator GIS2)
- GTS1 (Gts1p)
- HHF1 (histone H4)
- HOT1 (Hot1p)
- HSP82 (Hsp90 family chaperone HSP82)
- IGO1 (phosphatase regulator)
- ISW1 (chromatin-remodeling ATPase ISW1)
- JHD2 (histone demethylase)
- KOG1 (ubiquitin-binding TORC1 subunit KOG1)
- LAS17 (actin-binding protein LAS17)
- LEA1 (U2 snRNP complex subunit LEA1)
- LRS4 (Lrs4p)
- LSM12 (Lsm12p)
- MKT1 (Mkt1p)
- MLP2 (Mlp2p)
- MMS22 (Mms22p)
- MSL5 (mRNA splicing protein MSL5)
- MUD1 (Mud1p)
- MUD2 (Mud2p)
- NAF1 (RNA-binding snoRNP assembly protein)
- NAM8 (Nam8p)
- PAB1 (polyadenylate-binding protein)
- PAN2 (poly(A)-specific ribonuclease)
- PBP1 (Pbp1p)
- PBP4 (Pbp4p)
- PDS5 (sister chromatid cohesion factor PDS5)
- PEX29 (Pex29p)
- PUF2 (Puf2p)
- PUF3 (mRNA-binding protein PUF3)
- RPL12A (60S ribosomal protein uL11 RPL12A)
- RPL12B (60S ribosomal protein uL11 RPL12B)
- RPL16A (60S ribosomal protein uL13 RPL16A)
- RPP0 (60S ribosomal protein uL10 RPP0)
- RVB1 (RuvB family ATP-dependent DNA helicase pontin)
- RVB2 (RuvB family ATP-dependent DNA helicase reptin)
- SBP1 (Sbp1p)
- SCP160 (Scp160p)
- SET4 (Set4p)
- SHO1 (osmosensor SHO1)
- SMB1 (mRNA splicing protein SMB1)
- SMT3 (SUMO family protein SMT3)
- SSA1 (Hsp70 family ATPase SSA1)
- SSB2 (Hsp70 family ATPase SSB2)
- SSC1 (Hsp70 family ATPase SSC1)
- STM1 (Stm1p)
- SUS1 (Sus1p)
- TIF4631 (translation initiation factor eIF4G)
- TMA108 (Tma108p)
- TMA46 (translation machinery-associated protein TMA46)
- TOR1 (phosphatidylinositol kinase-related protein kinase TOR1)
- UBP3 (mRNA-binding ubiquitin-specific protease UBP3)
- UFD1 (polyubiquitin-binding protein UFD1)
- VAM6 (Vam6p)
- VID24 (glucose-induced degradation complex subunit VID24)
- VID30 (glucose-induced degradation complex subunit VID30)
- YNR014W (uncharacterized protein)
- YRA1 (RNA-binding protein YRA1)
- YTA7 (chromatin segregase YTA7)
